negative regulation of prostatic bud formation
Bos taurus, Gene Ontology annotations

Any process that decreases the rate, frequency, or extent of prostatic bud formation, the morphogenetic process in which a region of the fetal urogenital sinus epithelium is specified to become the prostate, resulting in prostate bud outgrowth.

Identifier: GO:0060686
Parent terms: is a regulation of prostatic bud formation; is a negative regulation of morphogenesis of an epithelium; is a negative regulation of reproductive process
Regulates: negatively regulates prostatic bud formation
Aspect: biological process
Evidence codes: ISS sequence or structural similarity

Genes annotated directly (1):
- SULF1 (sulfatase 1): involved in, ISS
